# NONMMUG009989

Organism: Mus musculus
Source: miEAA, NPInter mature

microRNAs (25):
mmu-miR-103-3p, mmu-miR-107-3p, mmu-miR-15a-5p, mmu-miR-15b-5p, mmu-miR-16-5p, mmu-miR-185-5p, mmu-miR-1907, mmu-miR-195a-5p, mmu-miR-24-3p, mmu-miR-292a-5p, mmu-miR-322-5p, mmu-miR-3473a, mmu-miR-381-3p, mmu-miR-497a-5p, mmu-miR-503-5p, mmu-miR-5124b, mmu-miR-6240, mmu-miR-6342, mmu-miR-6353, mmu-miR-6361, mmu-miR-6369, mmu-miR-6410, mmu-miR-6413, mmu-miR-6419, mmu-miR-882
